Compound: CP-690550
Species: Homo sapiens
Database: DSigDB
Evidence: kinase inhibitor profiling, Kinome Scan panel

Targets (14):
- TNK1 (tyrosine kinase non receptor 1): Kd 120.0 nM
- ROCK2 (Rho associated coiled-coil containing protein kinase 2): Kd 420.0 nM
- PKN1 (protein kinase N1): Kd 170.0 nM
- RPS6KA2 (ribosomal protein S6 kinase A2): Kd 600.0 nM
- ROCK1 (Rho associated coiled-coil containing protein kinase 1): Kd 470.0 nM
- JAK2 (Janus kinase 2): Kd 0.58 nM
- NUAK2 (NUAK family kinase 2): Kd 240.0 nM
- TYK2 (tyrosine kinase 2): Kd 4.8 nM
- DCLK3 (doublecortin like kinase 3): Kd 12.0 nM
- LCK (LCK proto-oncogene, Src family tyrosine kinase): Kd 460.0 nM
- JAK3 (Janus kinase 3): Kd 0.16 nM
- JAK1 (Janus kinase 1): Kd 1.6 nM
- RPS6KA6 (ribosomal protein S6 kinase A6): Kd 540.0 nM
- LRRK2 (leucine rich repeat kinase 2): Kd 550.0 nM
